YANK3
Homo sapiens, Harmonizome dataset Kinase Library Serine Threonine Kinome Atlas

serine/threonine kinase 32C. The protein encoded by this gene is a member of the serine/threonine protein kinase family. The specific function of this kinase is not known. [provided by RefSeq, Jul 2008] (NCBI Entrez Gene Database, 282974)

Set type: kinase
Association: substrate-kinase associations from high-thorughput phosphoproteomics data
Measurement: protein phosphorylation by PSPA

Genes (100):
BEGAIN, KMT2B, CACNA1C, LRCH3, NCOR2, NCOR1, RIPOR2, LUC7L2, AKT1, BORCS6, SON, LBH, CAD, PDE3B, MYO1F, MYO1E, RASSF1, SPEG, TUSC2, CIT, ATF7, EPS8, TRA2A, PDE3A, SIK2,
QARS, LTF, PRPF38B, ADRB1, CWC22, ZC3HAV1, PDE4A, PDE4B, PDE4C, PDE4D, SLC8B1, ALKBH5, TCF20, RASAL2, TOR4A, CCM2L, ARHGEF5, GOLGA3, SRSF2, TMEM237, PRKCA, OXR1, ADAR, CFTR, LBHD2,
CAMKK1, ZCCHC17, CHERP, AEBP2, TRIM56, GTF3C1, POLR3D, HSPG2, SLC6A15, SALL3, SPIRE1, BMPER, CDCA2, PPHLN1, SH3KBP1, SBSPON, FKBP15, PPP1R13L, RAPGEF2, DDA1, RIF1, USP6NL, SRSF10, USP35, MAP3K11,
RGS18, EIF3A, DIDO1, INPP5D, PPP1R12A, PPP1R12C, PPP6R3, KIF19, ZFC3H1, DEF6, NUMA1, SLC66A2, GRWD1, REEP4, ZC3H13, CDR2L, ARHGAP23, PKD2, CUX1, CLK2, CLK3, KIF4A, PIN1, KCNJ16, MYO9B
